Organism: Homo sapiens
Source: Comparative Toxicogenomics Database

Marker or mechanism genes (25):
- ALX3 (ALX homeobox 3): PMID 20534379
- BHMT (betaine--homocysteine S-methyltransferase): PMID 17035141
- CECR2 (CECR2 histone acetyl-lysine reader): PMID 15640247
- CRN: PMID 3902948
- CYP1A2 (cytochrome P450 family 1 subfamily A member 2): PMID 20641098
- FOLR1 (folate receptor alpha): PMID 15800851
- FOLR2 (folate receptor beta): PMID 11749123
- FUZ (fuzzy planar cell polarity protein): OMIM 182940
- GLI3 (GLI family zinc finger 3): PMID 16359493
- GRHL3 (grainyhead like transcription factor 3): PMID 6635991
- MTHFD1 (methylenetetrahydrofolate dehydrogenase, cyclohydrolase and formyltetrahydrofolate synthetase 1): PMID 12384833, 16552426
- MTHFR (methylenetetrahydrofolate reductase): PMID 23056169
- NAT2 (N-acetyltransferase 2): PMID 20641098
- NPY1R (neuropeptide Y receptor Y1): PMID 17400914
- PAX3 (paired box 3): PMID 12739027, 12854658, 3293260
- PYY (peptide YY): PMID 17400914
- RRM1 (ribonucleotide reductase catalytic subunit M1): PMID 10716750
- SKI (SKI proto-oncogene): PMID 9284043
- SPINT2 (serine peptidase inhibitor, Kunitz type 2): PMID 24722141
- SULT1A1 (sulfotransferase family 1A member 1): PMID 24307569
- TBXT (T-box transcription factor T): OMIM 182940
- VANGL1 (VANGL planar cell polarity protein 1): PMID 17409324, 19319979
- VANGL2 (VANGL planar cell polarity protein 2): PMID 2373757
- ZIC2 (Zic family zinc finger 2): PMID 15136147
- ZIC5 (Zic family zinc finger 5): PMID 15136147

Therapeutic target genes (6):
- CSF2 (colony stimulating factor 2): PMID 17075842
- GHRL (ghrelin and obestatin prepropeptide): PMID 17400914
- IFNG (interferon gamma): PMID 17075842
- INS (insulin): PMID 19446573
- PAX3 (paired box 3): PMID 12739027, 12854658, 3293260
- PRSS8 (serine protease 8): PMID 24722141

Disease: Neural Tube Defects
Identifier: MESH:D009436
